# perivitelline space

Organism: Caenorhabditis elegans
Source: Gene Ontology annotations
Aspect: cellular component
Evidence codes: IDA direct assay

The space between the membrane of an oocyte and a surrounding membranous structure (zona pellucida or perivitelline membrane).

Genes annotated directly (1):
- cpg-2 (Chondroitin proteoglycan-2): located in, IDA PMID:22908315

Identifier: GO:0098595
Parent terms: is a cellular anatomical structure; part of extracellular region
